# regulation of RNA biosynthetic process (GO:2001141)

Organism: Rattus norvegicus
Source: miEAA, GO Annotations indirect mature

microRNAs (2):
rno-miR-182, rno-miR-96-5p
